GO term: 3',5'-cyclic-AMP phosphodiesterase activity
Species: Rattus norvegicus
Database: Gene Ontology annotations
Description: Catalysis of the reaction: 3',5'-cyclic AMP + H2O = AMP + H+.
Identifier: GO:0004115
Synonyms: 3',5' cAMP-specific phosphodiesterase activity; 3',5'-cAMP-specific phosphodiesterase activity; 3',5'-cyclic-AMP-specific phosphodiesterase activity; adenosine 3',5'-cyclophosphate-specific phosphodiesterase activity; cAMP-specific phosphodiesterase activity; cyclic AMP-specific phosphodiesterase activity
Parent terms: is a 3',5'-cyclic-nucleotide phosphodiesterase activity
Child terms with annotated genes: calmodulin-activated dual specificity 3',5'-cyclic-GMP, 3',5'-cyclic-AMP phosphodiesterase activity (3)
Aspect: molecular function
Evidence codes: EXP inferred from experiment; IBA biological aspect of ancestor; IDA direct assay; IEA electronic annotation; ISO sequence orthology; ISS sequence or structural similarity

Genes annotated directly (18):
- Pde4d (phosphodiesterase 4D): enables, IEA; ISS; IBA; ISO
- Pde7b (phosphodiesterase 7B): enables, IEA; ISO
- Pde3b (phosphodiesterase 3B): enables, IDA PMID:12169692; IDA PMID:9631240; IBA; IEA; 1 more
- Enpp1 (ectonucleotide pyrophosphatase/phosphodiesterase 1): enables, ISS; IEA; ISO
- Pde1c (phosphodiesterase 1C): enables, EXP PMID:7568196; IEA; ISO
- Pde1b (phosphodiesterase 1B): enables, IDA PMID:1326532; ISS; IEA; ISO
- Pde4a (phosphodiesterase 4A): enables, EXP PMID:21323643; EXP PMID:8557632; IEA; IBA; 1 more
- Prune1 (prune exopolyphosphatase 1): enables, IEA
- Pde7a (phosphodiesterase 7A): enables, IEA; ISS; IBA; ISO
- Pde1a (phosphodiesterase 1A): enables, IEA; ISO
- Pde11a (phosphodiesterase 11A): enables, EXP PMID:11502204; IEA; IBA; ISO
- Pde8b (phosphodiesterase 8B): enables, IEA; IBA; ISO
- Pde4c (phosphodiesterase 4C): enables, IEA; ISS; IBA; ISO
- Pde3a (phosphodiesterase 3A): enables, ISS; IBA; IEA; ISO
- Pde4b (phosphodiesterase 4B): enables, IDA PMID:12441002; IEA; IBA; ISO
- Pde2a (phosphodiesterase 2A): enables, ISS; IBA; IEA; ISO
- Pde8a (phosphodiesterase 8A): enables, IEA; ISO
- Pde10a (phosphodiesterase 10A): enables, EXP PMID:10583409; IBA; IEA; ISO

Genes annotated directly: enables, IBA (5):
- Pde5a (phosphodiesterase 5A)
- Pde6a (phosphodiesterase 6A)
- Pde6b (phosphodiesterase 6B)
- Pde6c (phosphodiesterase 6C)
- Pde9a (phosphodiesterase 9A)
